# MP_UTERUS_CYST

Organism: Mus musculus
Source: MSigDB 2026.2.Mm, Mammalian Phenotype Ontology

presence of one or more fluid-filled sacs inside the lumen of the uterus; usually refers to benign growths

Members (10):
Cav1, Acsl4, Adamts1, Fshr, Chd2, Drd2, Cyp11b1, Cdc73, Hoxa10, Esr1

Exact source: MP:0009082
